Organism: Homo sapiens
Source: ChEA3 tissue library, brain
Content: genes co-expressed with the factor in samples of this tissue

Co-expressed genes (300):
CBX7, PHYHIP, CPLX2, KCNJ9, SLC12A5, NPTX1, FAIM2, IQSEC3, SYNGR1, GABRD, PACSIN1, CAMKK2, SPOCK2, GAS7, NCDN, SIRPA, SH3GL2, ATP6V1G2, ATP1A1, SLC6A17, RP5-1187M17.10, KIAA0513, PTK2B, TMEM151B, SLC8A2,
NDRG2, STX1B, ALDOC, TPPP, NDRG4, DLG4, KCNK1, SCAMP5, ADAM11, CNTNAP1, LYNX1, HTR5A, GABBR1, SCN2B, DMTN, ABTB1, GRIN2C, SLC6A7, IQSEC2, TUBB4A, SCN1B, CLSTN1, RASGRF1, CAMK2B, THRA,
GRAMD1B, PPP1R16B, KNDC1, KLC2, EEF1A2, KLF9, KCNC3, PPP2R2C, CDH22, MAPK8IP3, SNAP91, KCNAB2, SLC17A7, TLE5, SNPH, MEF2D, FBXO41, CLSTN3, PPFIA4, SLC6A1, ENO2, APBB1, CAMTA2, OGDHL, DNM1,
FAM131B, PRNP, HPCAL4, JPH4, JPH3, NR1D1, ATP2B2, RPH3A, ARHGEF25, SYN2, KCNC1, STXBP1, TOM1L2, MINK1, PPP2R5B, HCN2, NEURL1, COBL, ATP1A3, GOLGA7B, SPTB, HR, WBP2, LGI3, SNAP25,
FKBP8, RAP1GAP2, DNAJB2, UNC5A, SPRYD3, NXPH3, PRKCG, GABARAPL1, CTSF, SYP, RUNDC3A, DIRAS2, ASPNAT, IGSF8, IQSEC1, SEPTIN5, SEMA3G, CAMKK1, GRK2, PPP3R1, PRKAR1B, NCS1, SYN1, FBXL16, NIPAL3,
GPR162, KIFC2, BRSK1, PITPNM3, SPOCK1, MAPK8IP2, DIRAS1, MGLL, TMCC2, KIF5A, RAP1GAP, FAM107A, ATP2B3, CPE, SPTBN2, CKMT1B, ZBTB4, RNF112, PRRT1, DGKZ, MCF2L, PRKCZ, ITPK1, CHGB, BCL2L2,
KCTD2, JADE2, PRRT2, TOLLIP, PIP5K1C, CRTC1, ST6GALNAC6, GNAO1, SLC22A17, B4GAT1, SNCB, NFIX, ARF3, ADORA1, PDZD4, AC255361.1, GALNT9, MAPRE3, PI4KA, YWHAH, MTSS2, CRY2, TMEM59L, CEP170B, ANKH,
CA11, BSN, DAB2IP, SLC60A1, CALM3, LMTK1, CAMK2A, SV2A, ZFYVE28, CADM3, RIMS3, AGAP2, MADD, NPTXR, ABCA2, KIF1A, AJM1, TUBA4A, PSD, GRIN1, CHRD, NRXN2, SULT4A1, WSCD2, AIFM3,
RAB3A, MAP3K10, NGEF, SHANK1, GRM4, SLC25A23, CLIP3, MICAL2, KLHDC3, SRCIN1, ATP1A2, CD99L2, DKK3, GABRA6, TNXB, SYT7, SOWAHA, CACNA1I, PNMA8B, PPP1R9B, SEPTIN4, HAPLN4, CALN1, HID1, ZNF365,
ABHD8, MT-ND3, MT-ND2, FOXO4, TIAM1, GDI1, PPP1R1B, TNK2, FAM163B, TMEM63C, RAB11FIP4, DNAJC5, GPRC5B, SCN4B, ARHGAP23, CEND1, CRYM, FBXO44, GABRG2, ITM2B, MTURN, NRN1, MGAT3, CRHR1, AGAP3,
EPB41L1, VIPR1, TLE2, CBLN3, TNFSF12, HLF, CPLX1, PLEKHM2, ABLIM1, PLCH2, YPEL3, RAB6B, ITPR1, PANX2, YPEL4, SYNPO, RBFOX3, PPFIA3, GNG7, FXYD1, CA10, B3GAT1, RCAN2, ZER1, PKD1,
MAPK8IP1, ATP6V0A1, RGS11, SEPTIN8, PPM1H, VSNL1, ILRUN, EPHB6, PLEKHB1, PSD2, DDN, RTN1, HPCA, ATP2A2, NAPA, ARHGAP44, RAB11FIP5, HPCAL1, PDIA2, GALNT17, IDS, KCNIP2, PRKCE, SHISA4, OPCML

Transcription factor: TEF (TEF transcription factor, PAR bZIP family member)
